# head of femur

Organism: Mus musculus
Source: Alliance of Genome Resources curated wild-type expression
Aspect: anatomical structure

Genes expressed here (6):
- Col10a1 (collagen, type X, alpha 1): (TS28, immunohistochemistry) PMID:34968783
- Bglap2 (bone gamma-carboxyglutamate protein 2): (TS28, immunohistochemistry) PMID:34968783
- Xbp1 (X-box binding protein 1): (TS28, RT-PCR) PMID:25600960
- Lrrc8a (leucine rich repeat containing 8A VRAC subunit A): (TS28, immunohistochemistry) PMID:34968783
- Bglap (bone gamma carboxyglutamate protein): (TS28, immunohistochemistry) PMID:34968783
- Cilp2 (cartilage intermediate layer protein 2): (TS28, western) PMID:21880736

Identifier: EMAPA:37541
Parent terms: part of femur
